GO term: vitelline membrane formation involved in chorion-containing eggshell formation
Species: Drosophila melanogaster
Database: Gene Ontology annotations
Description: Construction of the vitelline membrane portion of a chorion-containing eggshell. An example of this is found in Drosophila melanogaster.
Identifier: GO:0007305
Synonyms: vitelline membrane formation in chorion-containing eggshell
Parent terms: is a vitelline membrane formation; part of chorion-containing eggshell formation
Aspect: biological process
Evidence codes: IEP expression pattern; IGC genomic context; IMP mutant phenotype; ISM sequence model

Genes annotated directly (12):
- Cad99C (Cadherin 99C): involved in, IMP PMID:16507588
- CG13998 (uncharacterized protein): involved in, IEP PMID:21637834; IGC PMID:21637834
- clos (closca): involved in, IMP PMID:20457146
- fs(1)M3 (female sterile (1) M3): involved in, IMP PMID:11819114
- fs(1)N (female sterile (1) Nasrat): involved in, IMP PMID:11819114
- polybromo (polybromo): involved in, IMP PMID:18573871
- psd (palisade): involved in, IMP PMID:18514182
- Vm26Aa (Vitelline membrane 26Aa): involved in, IEP PMID:3119397
- Vm26Ab (Vitelline membrane 26Ab): involved in, IMP PMID:15136154; IMP PMID:20832396
- Vm26Ac (Vitelline membrane 26Aac): involved in, ISM PMID:16637280
- Vm32E (Vitelline membrane 32E): involved in, IMP PMID:2495206
- Vml (Vitelline membrane-like): involved in, ISM PMID:16637280
